glucokinase activity
Rattus norvegicus, Gene Ontology annotations

Catalysis of the reaction: ATP + D-glucose = ADP + D-glucose-6-phosphate.

Identifier: GO:0004340
Parent terms: is a hexokinase activity
Aspect: molecular function
Evidence codes: IBA biological aspect of ancestor; IDA direct assay; IEA electronic annotation; ISO sequence orthology; ISS sequence or structural similarity

Genes annotated directly (5):
- Hkdc1 (hexokinase domain containing 1): enables, IBA; IEA; ISO
- Hk2 (hexokinase 2): enables, IDA PMID:5871820; IBA; IEA; ISO
- Gck (glucokinase): enables, IDA PMID:12513690; IDA PMID:15138155; IDA PMID:4273555; IDA PMID:4353083; 6 more
- Hk3 (hexokinase 3): enables, IDA PMID:5871820; IBA; IEA; ISO
- Hk1 (hexokinase 1): enables, IDA PMID:13211595; IDA PMID:15574336; IDA PMID:5871820; IBA; 2 more
